Gene list: organic acid:sodium symporter activity
Species: Homo sapiens
Database: Harmonizome dataset GO Molecular Function Annotations 2023
Description: Catalysis of the transfer of a solute or solutes from one side of a membrane to the other according to the reaction: organic acid(out) + Na+(out) = organic acid(in) + Na+(in). (Gene Ontology, GO_0005343)
Link: http://amigo.geneontology.org/amigo/term/GO:0005343
Set type: molecular function
Association: gene-molecular function associations from curated gene annotations
Measurement: association by literature curation

Genes (12):
- SLC6A8 (solute carrier family 6 member 8)
- SLC23A2 (solute carrier family 23 member 2)
- SLC38A4 (solute carrier family 38 member 4)
- SLC13A2 (solute carrier family 13 member 2)
- SLC13A5 (solute carrier family 13 member 5)
- SLC6A13 (solute carrier family 6 member 13)
- SLC5A8 (solute carrier family 5 member 8)
- SLC13A3 (solute carrier family 13 member 3)
- SLC6A6 (solute carrier family 6 member 6)
- SLC38A1 (solute carrier family 38 member 1)
- SLC5A12 (solute carrier family 5 member 12)
- SLC38A2 (solute carrier family 38 member 2)
